Organism: Homo sapiens
Source: Harmonizome dataset GO Biological Process Annotations 2015
Set type: biological process

Genes (196):
ABL1, ABL2, ADAM10, ADAM12, ADAM17, ADCY1, ADCY2, ADCY3, ADCY4, ADCY5, ADCY6, ADCY7, ADCY8, ADCY9, AGO1, AGO2, AGO3, AGO4, AKT1, AKT1S1, AP2A1, AP2A2, AP2B1, AP2M1, AP2S1,
AREG, ARF4, ARHGEF7, BAD, BCAR1, BTC, CAMK4, CAMLG, CASP9, CBL, CD19, CD28, CD80, CD86, CDC42, CDK1, CDKN1A, CDKN1B, CHUK, CLTA, CREB1, CRIPTO, CSK, DGKD, EFEMP1,
EGF, EGFR, EPN1, EPS15, EPS15L1, EPS8, ERBB2, ERBB3, ERBB4, ERBIN, EREG, FES, FGF1, FGF10, FGF16, FGF17, FGF18, FGF19, FGF2, FGF20, FGF22, FGF23, FGF3, FGF4, FGF5,
FGF6, FGF7, FGF8, FGF9, FGFR1, FGFR2, FGFR3, FGFR4, FOXO1, FOXO3, FOXO4, FRS2, FYN, GAB1, GAREM1, GRB2, GRB7, GRK2, GSK3A, GSK3B, HBEGF, HGS, HRAS, IQGAP1, IRS1,
IRS2, ITPR1, ITPR2, ITPR3, KIF16B, KIT, KITLG, KL, KLB, KRAS, LCK, MAP2K1, MAP2K2, MAPK1, MAPK3, MAPKAP1, MDM2, MLST8, MOV10, MTOR, NCK2, NR4A1, NRAS, NRG1, NRG2,
NRG4, PAG1, PDE1A, PDE1B, PDE1C, PDGFA, PDGFB, PDGFRA, PDGFRB, PDPK1, PHLPP1, PHLPP2, PIGR, PIK3C2A, PIK3CA, PIK3CB, PIK3CD, PIK3R1, PIK3R2, PLCE1, PLCG1, PRKACA, PRKACB, PRKACG, PRKAR1A,
PRKAR1B, PRKAR2A, PRKAR2B, PRKCA, PRKCD, PRKCE, PRKCG, PTEN, PTK2, PTK2B, PTPN11, PXN, RAF1, RASSF2, REPS2, RICTOR, RPS27A, RPS6KA5, RPS6KB2, SH3GL2, SH3KBP1, SHC1, SHC3, SOCS5, SOS1,
SOX9, SPRY1, SPRY2, SRC, STAM, STAM2, TGFA, TGFB1, THEM4, TNRC6A, TNRC6B, TNRC6C, TRAT1, TRIB3, TSC2, UBA52, UBB, UBC, VAV1, VIL1, YWHAB

Gene list: epidermal growth factor receptor signaling pathway
A series of molecular signals initiated by binding of a ligand to the tyrosine kinase receptor EGFR (ERBB1) on the surface of a cell. The pathway ends with regulation of a downstream cellular process, e.g. transcription. (Gene Ontology, GO_0007173)
Link: http://amigo.geneontology.org/amigo/term/GO:0007173
